Organism: Homo sapiens
Source: Enrichr library Rummagene signatures
Set type: gene sets mined from supplementary tables of open-access papers
Resource: https://rummagene.com/

Labelled down (27):
- MCU (mitochondrial calcium uniporter)
- PORCN (porcupine O-acyltransferase)
- PTK2B (protein tyrosine kinase 2 beta)
- PTPA (protein phosphatase 2 phosphatase activator)
- RANBP10 (RAN binding protein 10)
- RBPJ (recombination signal binding protein for immunoglobulin kappa J region)
- RPL39 (ribosomal protein L39)
- RPS6KA4 (ribosomal protein S6 kinase A4)
- SCYL1 (SCY1 like pseudokinase 1)
- SEMA4G (semaphorin 4G)
- SLC25A15 (solute carrier family 25 member 15)
- SLC35E1 (solute carrier family 35 member E1)
- SMPDL3B (sphingomyelin phosphodiesterase acid like 3B)
- TCF19 (transcription factor 19)
- TICAM1 (TIR domain containing adaptor molecule 1)
- TOMM40 (translocase of outer mitochondrial membrane 40)
- TOMM40L (translocase of outer mitochondrial membrane 40 like)
- TP53INP1 (tumor protein p53 inducible nuclear protein 1)
- TRIB2 (tribbles pseudokinase 2)
- TRIM8 (tripartite motif containing 8)
- TTLL12 (tubulin tyrosine ligase like 12)
- VARS2 (valyl-tRNA synthetase 2, mitochondrial)
- VHL (von Hippel-Lindau tumor suppressor)
- ZNF326 (zinc finger protein 326)
- ZNF384 (zinc finger protein 384)
- ZNF524 (zinc finger protein 524)
- ZNF768 (zinc finger protein 768)

Gene set: PMC6547541-13059 2019 1713 MOESM2 ESM.xlsx-Clo DN-Unnamed 50
Study: PMC6547541
